Organism: Homo sapiens
Source: Enrichr library DisGeNET
Set type: genes associated with a disease
Resource: https://www.disgenet.org

Genes (31):
ABCC8, ACTB, ACTG1, ADSL, ASXL1, CDC6, CDKN1C, ERCC1, ERCC2, ERCC5, ERCC6, FOXG1, GCK, H19, H19-ICR, HYMAI, IGF2, INS, KCNJ11, KCNQ1, KCNQ1OT1, KLHL7, NOTCH3, NSD1, PDX1,
PLAGL1, PPP2R1A, SC5D, SMG9, STAT3, ZFP57

Set: Prominent metopic ridge
